cellular response to forskolin (GO:1904322)
Rattus norvegicus, miEAA, GO Annotations indirect mature

microRNAs (2):
rno-miR-181a-5p, rno-miR-450a-5p
